# PMC9538974-JCB 202111137 TableS3.xlsx-AD16 EX527 Down Genes GO BP-Unnamed 85

Organism: Homo sapiens
Source: Enrichr library Rummagene signatures
Set type: gene sets mined from supplementary tables of open-access papers
Resource: https://rummagene.com/

Labelled down (18):
BCKDHB, CHRDL1, COQ2, CRLF1, CTHRC1, CYCS, EMC10, ETFA, GDF7, IGFBP6, KLB, PMP22, PTN, PYGL, ROM1, SEMA7A, SRSF6, TGM2

Study: PMC9538974
